Progesterone Resistance
Homo sapiens, DisGeNET, all sources

UMLS: C1849699
Class: Disease or Syndrome

Score 0.3 or more (1):
PGR

Score below 0.1, mostly text-mined (28):
- AKT1 (AKT serine/threonine kinase 1)
- BCL6 (BCL6 transcription repressor)
- KLF9 (KLF transcription factor 9)
- CDKN1B (cyclin dependent kinase inhibitor 1B)
- DHCR24 (24-dehydrocholesterol reductase)
- FKBP4 (FKBP prolyl isomerase 4)
- FKBP5 (FKBP prolyl isomerase 5)
- HOXA10 (homeobox A10)
- KRAS (KRas proto-oncogene, GTPase)
- LGALS3 (galectin 3)
- PTEN (phosphatase and tensin homolog)
- PTPN11 (protein tyrosine phosphatase non-receptor type 11)
- RPL36A (ribosomal protein L36a)
- STC1 (stanniocalcin 1)
- TGFB1I1 (transforming growth factor beta 1 induced transcript 1)
- ARID1A (AT-rich interaction domain 1A)
- CIB1 (calcium and integrin binding 1)
- SIRT1 (sirtuin 1)
- PDCD4 (programmed cell death 4)
- HSD17B7 (hydroxysteroid 17-beta dehydrogenase 7)
- ERRFI1 (ERBB receptor feedback inhibitor 1)
- QRSL1 (glutaminyl-tRNA amidotransferase subunit QRSL1)
- CREB3L1 (cAMP responsive element binding protein 3 like 1)
- MIR205 (microRNA 205)
- MIR210 (microRNA 210)
- MIR29C (microRNA 29c)
- MIR30A (microRNA 30a)
- HOTAIR (HOX transcript antisense RNA)
